Set: PMC4860404-Table1.XLSX-Z And MR opposite-Table S1-5 DEGs Showing Opposite Differential Expression Between Zebrafish And Mouse Rat SCI At 1 Dpi NR3C2
Species: Homo sapiens
Database: Enrichr library Rummagene transcription factors
Study: PMC4860404
Set type: gene sets mined from supplementary tables of open-access papers
Resource: https://rummagene.com/

Genes (17):
- ATP1B1 (ATPase Na+/K+ transporting subunit beta 1)
- TRIP13 (thyroid hormone receptor interactor 13)
- SMC4 (structural maintenance of chromosomes 4)
- GPM6A (glycoprotein M6A)
- FEZ1 (fasciculation and elongation protein zeta 1)
- DCTPP1 (dCTP pyrophosphatase 1)
- CENPK (centromere protein K)
- RTN1 (reticulon 1)
- GLRB (glycine receptor beta)
- VAMP2 (vesicle associated membrane protein 2)
- KPNA2 (karyopherin subunit alpha 2)
- HSD3B7 (hydroxy-delta-5-steroid dehydrogenase, 3 beta- and steroid delta-isomerase 7)
- MCM4 (minichromosome maintenance complex component 4)
- SMC2 (structural maintenance of chromosomes 2)
- ATP1A3 (ATPase Na+/K+ transporting subunit alpha 3)
- GDAP1 (ganglioside induced differentiation associated protein 1)
- NRXN1 (neurexin 1)
